ZNF484 (zinc finger protein 484)
Homo sapiens, ChEA3 tissue library, ovary

Content: genes co-expressed with the factor in samples of this tissue

Co-expressed genes (300):
RP11-61D1.3, SETP8, RP11-1217F2.1, OR7A15P, BCRP4, PHB1P18, AQP8, RP11-63E16.1, RP11-392O18.2, OR2B11, ZNF514, SPDYE5, AC096582.8, CCNB1IP1P2, TSSK1A, GIGYF2, RP13-128O4.3, RP11-666F17.2, RP11-307N16.7, TMEM74, OR7E38P, CYP4F23P, ASIP, CEBPE, ZNF839,
CYP4F60P, IFITM4P, RP11-958N24.2, CYSRT1, DDTP1, TOR1AIP1, TRPM5, RP11-1360M22.2, GGTLC4P, AP000350.10, SOD3, MTRNR2L5, DMRT2, AJM1, MTCO3P35, MS4A2, CTD-3222D19.2, MTND4LP3, RBM12, ZNF530, UBE2CP3, RP11-281P11.1, UBE2CP2, UGT2A3P7, RP11-231C14.6,
AC004066.2, AC011742.3, ATP6V1G1P2, RPL17P49, POU5F1P5, ATP8B1, USP25, DPYSL5, POPDC2, RP11-134E15.1, IL22RA1, DIO1, RP1-37M3.8, SNORC, RP11-177N22.2, PRNT, SOCS2P2, OR7E122P, ILDR1, AKNAD1, OR7E46P, MTND5P31, GRAMD4P1, ANKRD26P4, RNASE11,
RP11-857B24.3, CUBNP2, TRIM64EP, RP11-76H14.2, OR5E1P, MTND4P27, RP11-359P18.6, PEX14, SLC16A1P1, RP1-106C24.1, RP11-402P6.5, RPL23AP62, HMHB1, SIGLEC27P, PDLIM1P1, RP11-763B22.11, MTND5P14, TMEM240, ART1, MAGEB4, DNAJA1P5, ZFYVE9P1, KB-226F1.5, KLKP1, MITF,
CTC-209L16.1, RP11-333E13.2, AC007163.1, NTMT2, CTB-25J19.1, CTD-2012B7.1, ATP5PDP2, ZNF823, RP11-374I15.1, MTCO1P43, RP11-83A24.1, RP11-296O14.2, CLIC6, OR13J1, RP11-1149M3.2, PSMC1P4, ZFP1, PLK5, IGHV1-17, EEF1A1P10, IGKV1D-22, SKAP1, RPE65, CRAT, RP11-197B12.1,
GTF2IP9, MTND6P22, ARHGAP12, SMARCD3, RP11-638I8.1, AFG1L, RP11-97C18.1, AP004289.2, CTD-3105H18.4, ABRA, TNXA, C1GALT1P1, RP11-501M7.1, RP11-478C6.5, OTUD4P1, AGGF1P10, TUBGCP6, FXYD6, SAMM50P1, RP11-885L14.1, MTSS2, RP11-478B11.2, ABCC8, ST6GALNAC4P1, PMS2P6,
SLC12A5, FAM110D, FGF16, AL513412.1, ARAFP3, MTND4LP7, TAS2R18P, RHOQP3, ADAM6, NDUFB8P2, VPS25P1, USP17L3, MMAA, PCDHAC1, PLGRKT, PCDHB8, RP11-1J11.1, RBM17P2, MESP1, PCDHGA11, CTD-2313J17.3, GPR21, OR2T35, ARHGEF35, CTB-31N19.4,
RP11-745H7.1, IFIT1P1, SLC35F3, KB-1269D1.8, ZNF570, MMUT, C17orf107, RP11-18B3.2, LDHAL6DP, RP11-831H9.11, FCRL2, EIF4ENIF1, HSPE1P19, POC1B, ERAS, XRCC6P4, MTCO3P29, MTND1P6, NR4A3, MTND1P20, FAHD2P1, AC007394.3, AC060834.2, SLC51A, PCGF7P,
FDPSP2, TTLL1, APOBEC3F, CDHR2, CARS1P2, HNRNPH1P1, CICP8, IGKV1OR9-1, ATP5F1AP7, MORF4L1P4, CALCRL, GLUD1P4, GPR88, TRAV12-2, LNPK, SETX, THAP12P9, RP11-312A15.1, OR2Q1P, GABBR2, RPS12P15, RP11-810K23.6, FAM169BP, AC083855.5, RP11-611O2.2,
RP11-44F14.1, AC009541.1, LRRC41, ZNF845, RP4-640E24.1, SREBF2, GARIN1B, KBTBD13, RP11-182J1.14, RP11-205A8.3, RP5-1047A19.6, IGSF5, ZNF526, CFL1P7, IGSF22, GJB6, PCDHGA1, WNT8B, RP11-144M17.1, RB1CC1, RPL21P106, ARL10, USP9X, RASL11A, JADE3,
RP1-180M12.1, ELMO1, RP11-95I19.1, DHX8, XCL2, AHCYP3, PTAR1, KCNIP3, TSNAX-DISC1, SPI1, AVPR1A, TMEM114, EDDM3CP, RP13-198D9.4, AC073387.2, CDH19, PRAMEF19, RP11-428P16.2, ADRB2, CTTNBP2NL, OR52T1P, CCNL2P1, CHMP6, SEC14L3, PAICSP2,
HCG4P7, SNX33, GDI1, RP11-558F24.2, SSX1, ATP4A, ACSF2, PDILT, CYLD, GS1-124K5.9, PCNAP4, JADE1, RP11-365D23.2, SLK, VDAC1P13, RP11-766H1.1, AC009237.16, MTCO3P10, XIRP1, AC022182.2, ANP32BP1, PPP1R12A, POLR1G, FAM13B, IGLC7
